Relations of Homo sapiens NOLC1 in curated interaction databases, through Pathway Commons

NOLC1 interacts with AATF (BioGRID) [PMID 31363146]; ACE (IntAct) [PMID 24502978]; ACOT7 (IntAct) [PMID 24502978]; ACSBG1 (IntAct) [PMID 24502978]; ACTB (IntAct/BioGRID) [PMID 26496610]; ACTC1 (BioGRID) [PMID 30890647]; AFF4 (BioGRID) [PMID 35831314]; AHSA1 (IntAct) [PMID 24502978]; AKAP8L (BioGRID) [PMID 35831314]; AKAP9 (BioGRID) [PMID 33961781]; ANLN (BioGRID) [PMID 31586073]; ANO7 (BioGRID) [PMID 32176628]; AP3B1 (IntAct/BioGRID) [PMID 27173435]; APC (IntAct/BioGRID) [PMID 30021884]; APEX1 (BioGRID) [PMID 34079125]; APP (BioGRID) [PMID 21244100, 21832049]; ARCN1 (BioGRID) [PMID 35271311]; ARGLU1 (BioGRID) [PMID 35271311]; ARL4D (BioGRID) [PMID 35844135]; ARMC8 (BioGRID) [PMID 29911972]; ARRB1 (IntAct/BioGRID) [PMID 17353931, 17620599, 26399832, 28514442, 33961781]; ARRB2 (IntAct/BioGRID) [PMID 17353931, 17620599, 26399832, 28514442, 29999490, 33961781]; ATAD2 (IntAct) [PMID 24502978]; ATM (IntAct/BioGRID) [PMID 26496610]; AURKB (BioGRID) [PMID 31586073].
NOLC1 interacts with BCAP31 (BioGRID) [PMID 35831314]; BCLAF1 (BioGRID) [PMID 35831314]; BCR (BioGRID) [PMID 36736316]; BIRC3 (BioGRID) [PMID 30948266]; BMI1 (IntAct) [PMID 34316702]; BRCA1 (BioGRID) [PMID 26831064]; BRD2 (BioGRID) [PMID 30554943, 36736316]; BRD3 (BioGRID) [PMID 30554943]; BRD4 (BioGRID) [PMID 30554943, 31239290, 32416067]; BRD7 (BioGRID) [PMID 33961781]; BRD9 (BioGRID) [PMID 30554943, 31753913]; BRF1 (BioGRID) [PMID 30413534]; BRIX1 (BioGRID) [PMID 26344197]; BTRC (BioGRID) [PMID 36199071]; CAMKV (IntAct/BioGRID) [PMID 28514442, 32707033, 33961781]; CAVIN1 (BioGRID) [PMID 22939629]; CBX1 (IntAct/BioGRID) [PMID 26496610]; CC2D1A (BioGRID) [PMID 35831314]; CC2D2A (IntAct/BioGRID) [PMID 26638075]; CCDC154 (IntAct/BioGRID) [PMID 27173435]; CCNF (BioGRID) [PMID 33729478, 36114006]; CD247 (IntAct) [PMID 24502978]; CD2AP (BioGRID) [PMID 22863883]; CD9 (BioGRID) [PMID 35831314]; CDC5L (BioGRID) [PMID 20467437].
NOLC1 interacts with CDK11A (BioGRID) [PMID 26344197, 36736316]; CDK11B (BioGRID) [PMID 36736316]; CDK12 (BioGRID) [PMID 36736316]; CEBPB (BioGRID/HPRD) [PMID 9553145]; CEBPD (IntAct/BioGRID) [PMID 30833792]; CEBPZ (BioGRID) [PMID 26344197]; CEP170P1 (IntAct/BioGRID) [PMID 26496610]; CFLAR (IntAct) [PMID 24502978]; CHCHD1 (BioGRID) [PMID 32877691]; CHD3 (BioGRID) [PMID 28977666]; CHD4 (BioGRID) [PMID 21555454, 28977666, 32744500]; CHMP4B (BioGRID) [PMID 21264300, 31586073]; CHMP4C (BioGRID) [PMID 31586073]; CIT (BioGRID) [PMID 31586073]; COIL (BioGRID/HPRD) [PMID 9679133, 34079125]; COPA (BioGRID) [PMID 35271311]; COPB1 (BioGRID) [PMID 35271311]; COPB2 (BioGRID) [PMID 35271311]; COPG1 (BioGRID) [PMID 35271311]; COPG2 (BioGRID) [PMID 35271311]; COPZ1 (BioGRID) [PMID 35271311]; COX15 (IntAct/BioGRID) [PMID 29128334]; CSNK2A1 (IntAct/BioGRID/HPRD) [PMID 7657714, 25852190, 26399832, 29999490, 32707033, 36736316]; CSNK2A2 (IntAct/BioGRID) [PMID 23455922, 29999490, 32707033, 36736316]; CSNK2A3 (BioGRID) [PMID 36736316].
NOLC1 interacts with CSNK2B (BioGRID/HPRD) [PMID 9013635, 29999490]; CT45A5 (BioGRID) [PMID 33961781]; CUL3 (BioGRID) [PMID 35563538]; CUL7 (BioGRID) [PMID 24711643]; DAXX (BioGRID) [PMID 25416818]; DCAF8 (BioGRID) [PMID 35831314]; DDR1 (IntAct) [PMID 22057045]; DDX17 (HPRD) [PMID 15848144]; DDX23 (BioGRID/HPRD) [PMID 15848144, 34079125]; DDX5 (HPRD) [PMID 15848144]; DDX56 (BioGRID) [PMID 26344197]; DDX60 (IntAct/BioGRID) [PMID 30833792]; DENND2D (IntAct/BioGRID) [PMID 26186194, 28514442, 33961781]; DHX15 (BioGRID) [PMID 26344197]; DHX9 (IntAct/HPRD) [PMID 15848144, 24502978]; DKC1 (IntAct/BioGRID) [PMID 19179534, 26399832]; DLD (IntAct/BioGRID) [PMID 29128334]; DNAJB6 (BioGRID) [PMID 33957083]; DNAJC17 (BioGRID) [PMID 33957083]; DNAJC9 (BioGRID) [PMID 33957083]; DNASE1L3 (IntAct) [PMID 24502978]; DNHD1 (IntAct) [PMID 24502978]; DPF2 (BioGRID) [PMID 28533407]; E2F3 (IntAct) [PMID 22157815]; E2F4 (HPRD) [PMID 8657117].
NOLC1 interacts with EAF1 (IntAct/BioGRID) [PMID 27173435]; ECT2 (BioGRID) [PMID 31586073]; EED (BioGRID) [PMID 24457600]; EEF1G (IntAct) [PMID 24502978]; EFTUD2 (BioGRID/HPRD) [PMID 15848144, 28515276]; EIF5A (IntAct) [PMID 24502978]; ELAVL1 (HPRD) [PMID 15848144]; ERG (BioGRID) [PMID 24591637]; ESR2 (IntAct/BioGRID) [PMID 21182203, 29509190]; EWSR1 (IntAct) [PMID 24502978]; EZH2 (BioGRID) [PMID 27634302]; EZR (IntAct/BioGRID) [PMID 26496610]; FAM9A (IntAct/BioGRID) [PMID 26186194, 28514442, 33961781]; FANCD2 (BioGRID) [PMID 31180492]; FBL (IntAct/BioGRID/HPRD) [PMID 15848144, 22939629, 26186194, 26344197, 29568061, 34079125]; FGF12 (BioGRID) [PMID 33961781]; FOLR1 (BioGRID) [PMID 34185411]; G3BP1 (IntAct/BioGRID) [PMID 22939629, 34901782]; G3BP2 (IntAct) [PMID 34901782]; GNL1 (BioGRID) [PMID 35831314]; GOLGA4 (BioGRID) [PMID 33961781]; GPR89A (BioGRID) [PMID 30021884]; GPR89B (IntAct/BioGRID) [PMID 30021884]; GPRC5A (BioGRID) [PMID 22939629]; GRK5 (BioGRID) [PMID 22952844].
NOLC1 interacts with GRK6 (IntAct/BioGRID) [PMID 28514442, 33961781]; GTF2B (HPRD) [PMID 12167624]; GTF2IRD1 (IntAct/BioGRID) [PMID 28514442, 33961781]; GTF3C1 (BioGRID) [PMID 22939629]; H1-10 (HPRD) [PMID 15848144]; H1-2 (HPRD) [PMID 15848144]; H2AZ2 (IntAct) [PMID 24502978]; H4C1 (IntAct/BioGRID) [PMID 24502978, 30804502]; H4C11 (IntAct/BioGRID) [PMID 24502978, 30804502]; H4C12 (IntAct/BioGRID) [PMID 24502978, 30804502]; H4C13 (IntAct/BioGRID) [PMID 24502978, 30804502]; H4C14 (IntAct/BioGRID) [PMID 24502978, 30804502]; H4C15 (IntAct/BioGRID) [PMID 24502978, 30804502]; H4C16 (IntAct/BioGRID) [PMID 24502978, 30804502]; H4C2 (IntAct/BioGRID) [PMID 24502978, 30804502]; H4C3 (IntAct/BioGRID) [PMID 24502978, 30804502]; H4C4 (IntAct/BioGRID) [PMID 24502978, 30804502]; H4C5 (IntAct/BioGRID) [PMID 24502978, 30804502]; H4C6 (IntAct/BioGRID) [PMID 24502978, 30804502]; H4C8 (IntAct/BioGRID) [PMID 24502978, 30804502]; H4C9 (IntAct/BioGRID) [PMID 24502978, 30804502]; HDAC1 (IntAct/BioGRID) [PMID 26496610]; HEY1 (BioGRID) [PMID 27129302]; HNF4A (BIND) [PMID 14988562]; HNRNPA1 (HPRD) [PMID 15848144].
NOLC1 interacts with HNRNPA1L2 (IntAct/BioGRID) [PMID 30021884]; HNRNPA2B1 (HPRD) [PMID 15848144]; HNRNPA3 (IntAct/HPRD) [PMID 15848144, 24502978]; HNRNPC (HPRD) [PMID 15848144]; HNRNPCL1 (BioGRID) [PMID 35831314]; HNRNPCL2 (IntAct) [PMID 24502978]; HNRNPH1 (IntAct) [PMID 24502978]; HNRNPK (HPRD) [PMID 15848144]; HNRNPL (HPRD) [PMID 15848144]; HNRNPR (HPRD) [PMID 15848144]; HNRNPU (IntAct/HPRD) [PMID 15848144, 24502978]; HOXB9 (IntAct/BioGRID) [PMID 28514442]; HSPA1A (BioGRID) [PMID 32687490]; HSPA1B (BioGRID) [PMID 32687490]; HSPA7 (BioGRID) [PMID 32687490]; HTATSF1 (BioGRID) [PMID 35831314]; IFI44L (HPRD) [PMID 15848144]; IK (BioGRID) [PMID 22939629]; IKZF1 (BioGRID) [PMID 35583604]; IKZF3 (BioGRID) [PMID 35583604]; ING4 (IntAct/BioGRID) [PMID 26496610, 31754246]; IQANK1 (IntAct) [PMID 24502978]; IWS1 (BioGRID) [PMID 35831314]; JUN (IntAct) [PMID 25609649]; KBTBD8 (BioGRID) [PMID 26399832, 29999490].
NOLC1 interacts with KIF11 (IntAct/BioGRID) [PMID 26496610]; KIF14 (BioGRID) [PMID 31586073]; KIF20A (BioGRID) [PMID 31586073]; KIF21A (IntAct/BioGRID) [PMID 26496610]; KIF23 (BioGRID) [PMID 31586073]; KLC1 (IntAct/BioGRID) [PMID 26496610]; KLC3 (IntAct/BioGRID) [PMID 26496610]; KLF16 (IntAct/BioGRID) [PMID 35140242]; KLF8 (IntAct/BioGRID) [PMID 35140242]; KPNA2 (BioGRID) [PMID 35271311]; KPNA3 (BioGRID) [PMID 35271311]; KPNA4 (BioGRID) [PMID 35271311]; KPNB1 (BioGRID) [PMID 35271311]; L1TD1 (IntAct) [PMID 25702638]; LARP7 (BioGRID) [PMID 26725010]; LCK (IntAct/BioGRID) [PMID 31980649]; LLGL2 (IntAct/BioGRID) [PMID 26496610]; LOXHD1 (IntAct/BioGRID) [PMID 30021884]; LPAR6 (HPRD) [PMID 10567578]; LPIN3 (IntAct/BioGRID) [PMID 30021884]; LRPPRC (IntAct) [PMID 24502978]; LRRK2 (IntAct) [PMID 31046837]; LYAR (BioGRID) [PMID 33961781]; MACROH2A1 (IntAct) [PMID 24502978]; MAP1LC3B (BioGRID) [PMID 31006538].
NOLC1 interacts with MAPT (IntAct) [PMID 26269332]; MCM2 (BioGRID) [PMID 25963833]; MDM2 (BioGRID) [PMID 24124579]; MED12 (BioGRID) [PMID 27684187]; MED19 (IntAct) [PMID 15175163]; METTL14 (IntAct/BioGRID) [PMID 29507755]; MFAP1 (IntAct/BioGRID) [PMID 27173435]; MKI67 (HPRD) [PMID 15848144]; MKNK2 (IntAct/BioGRID) [PMID 26496610]; MME (IntAct/BioGRID) [PMID 17342744]; MOV10 (BioGRID) [PMID 22658674]; MRPS31 (BioGRID) [PMID 35831314]; MYC (BioGRID) [PMID 29467282, 35013218, 36424410]; MYCN (BioGRID) [PMID 35013218]; MYH13 (IntAct/BioGRID) [PMID 26496610]; MYO10 (BioGRID) [PMID 36861887]; NAA40 (BioGRID) [PMID 33916271]; NAP1L1 (IntAct) [PMID 24502978]; NAPA (IntAct/BioGRID) [PMID 30833792]; NCL (HPRD) [PMID 15848144]; NF1 (IntAct/BioGRID) [PMID 30021884]; NFKBIL1 (BioGRID) [PMID 33961781]; NGB (BioGRID) [PMID 31405213]; NHP2 (BioGRID) [PMID 26399832]; NIFK (BioGRID) [PMID 34079125].
NOLC1 interacts with NLGN1 (IntAct) [PMID 24502978]; NONO (HPRD) [PMID 15848144]; NOP16 (BioGRID) [PMID 22939629]; NOP2 (BioGRID/HPRD) [PMID 15848144, 26344197]; NOP56 (BioGRID) [PMID 12777385, 22939629, 26344197, 26399832, 33961781, 34079125]; NOP58 (BioGRID) [PMID 22939629, 26344197, 26399832]; NPM1 (IntAct/HPRD) [PMID 15848144, 24502978]; NR2C2 (BioGRID) [PMID 30463901]; NSUN5P2 (IntAct) [PMID 24502978]; NUP153 (BioGRID) [PMID 35271311]; NUP205 (IntAct) [PMID 24502978]; NUPR1 (BioGRID) [PMID 32780723]; NXF1 (BioGRID) [PMID 22658674]; OBSL1 (BioGRID) [PMID 24711643]; OGT (BioGRID) [PMID 32994395]; ONECUT1 (BIND) [PMID 14988562]; OTUB1 (IntAct/BioGRID) [PMID 26752685]; PAF1 (BioGRID) [PMID 35831314]; PAN2 (BioGRID) [PMID 23398456]; PARP1 (BioGRID/HPRD) [PMID 15848144, 34079125]; PELP1 (BioGRID) [PMID 26344197]; PES1 (BioGRID) [PMID 35831314]; PHF10 (BioGRID) [PMID 33961781]; PHIP (BioGRID) [PMID 29089422]; PI4KA (BioGRID) [PMID 29999490].
NOLC1 interacts with PI4KB (BioGRID) [PMID 29999490]; PIAS1 (BioGRID/HPRD) [PMID 15848144, 34537242]; PIK3R1 (BioGRID) [PMID 26839216]; PIP4K2A (IntAct/BioGRID) [PMID 28514442, 33961781]; PIP4K2C (BioGRID) [PMID 33961781]; PLCD3 (BioGRID) [PMID 33961781]; PLCD4 (BioGRID) [PMID 33961781]; PLEKHA4 (BioGRID) [PMID 31091453]; PNKP (BioGRID) [PMID 15385968]; POLD1 (IntAct/BioGRID) [PMID 27173435]; POLK (IntAct/BioGRID) [PMID 26496610]; POLR1A (BioGRID) [PMID 10567578, 26399832]; POLR1B (BioGRID) [PMID 26399832]; POLR1E (BioGRID) [PMID 34079125]; POLR1F (IntAct/BioGRID) [PMID 28514442]; POLR1G (BioGRID) [PMID 34079125]; PRC1 (BioGRID) [PMID 31586073]; PRKACA (HPRD) [PMID 12167624]; PRKCB (IntAct/BioGRID) [PMID 31980649]; PRKDC (IntAct/HPRD) [PMID 15848144, 24502978]; PRPF8 (HPRD) [PMID 15848144]; PSMB9 (IntAct/BioGRID) [PMID 30833792]; PTK2 (IntAct/BioGRID) [PMID 32707033]; PWP2 (IntAct) [PMID 24502978]; PXK (IntAct/BioGRID) [PMID 32707033].
NOLC1 interacts with RAB11FIP1 (IntAct/BioGRID) [PMID 28514442, 33961781]; RAB1A (IntAct) [PMID 24502978]; RABEP2 (BioGRID) [PMID 22863883]; RAD18 (BioGRID) [PMID 31076518]; RALY (IntAct) [PMID 24502978]; RALYL (IntAct) [PMID 24502978]; RASA2 (BioGRID) [PMID 33961781]; RCHY1 (BioGRID) [PMID 34091597]; RIC1 (IntAct) [PMID 24502978]; RIGI (BioGRID) [PMID 32513696]; RIN3 (BioGRID) [PMID 32552912]; RMND5A (BioGRID) [PMID 29911972]; RNF113A (BioGRID) [PMID 35819319]; RNF2 (BioGRID) [PMID 24457600]; RNF213 (IntAct/BioGRID) [PMID 30833792]; RNF4 (BioGRID) [PMID 32521226]; RNPC3 (IntAct/BioGRID) [PMID 30021884]; RPL11 (BioGRID) [PMID 22939629]; RPL15 (BioGRID) [PMID 22939629]; RPL18A (BioGRID) [PMID 22939629]; RPL19 (BioGRID) [PMID 22939629]; RPL23A (BioGRID) [PMID 22939629]; RPL31 (BioGRID) [PMID 34079125, 35831314]; RPL4 (BioGRID) [PMID 22939629]; RPL5 (BioGRID) [PMID 22939629].
NOLC1 interacts with RPL6 (BioGRID) [PMID 22939629]; RPL7A (IntAct/BioGRID) [PMID 30021884]; RPS14 (BioGRID) [PMID 22939629]; RPS23 (BioGRID) [PMID 22939629]; RPS24 (BioGRID) [PMID 34079125]; RPS27A (IntAct) [PMID 24502978]; RPS4X (BioGRID) [PMID 22939629]; RPS6 (BioGRID) [PMID 22939629, 34079125]; RRP1B (IntAct) [PMID 20926688]; RRP7A (BioGRID) [PMID 22939629]; RRS1 (BioGRID) [PMID 22939629]; RSL1D1 (BioGRID) [PMID 22939629]; RTN4 (BioGRID) [PMID 35831314]; SAP18 (BioGRID) [PMID 22939629]; SCARNA22 (BioGRID) [PMID 22751105]; SF3B1 (HPRD) [PMID 15848144]; SF3B3 (IntAct/HPRD) [PMID 15848144, 24502978]; SFN (IntAct/BioGRID) [PMID 36931259]; SFPQ (HPRD) [PMID 15848144]; SIRT1 (BioGRID) [PMID 35831314]; SIRT7 (BioGRID) [PMID 22586326]; SKA3 (BioGRID) [PMID 33106477]; SKOR1 (IntAct) [PMID 24502978]; SLC25A5 (IntAct) [PMID 24502978]; SMARCD1 (BioGRID) [PMID 33961781].
NOLC1 interacts with SMCHD1 (BioGRID) [PMID 33961781]; SNIP1 (BioGRID) [PMID 30404004]; SNRNP200 (HPRD) [PMID 15848144]; SNRPA1 (HPRD) [PMID 15848144]; SNU13 (BioGRID) [PMID 22939629, 26344197]; SNW1 (IntAct) [PMID 20467437]; SPAG9 (BioGRID) [PMID 22863883]; SPTBN2 (BioGRID) [PMID 33961781]; SRP14 (BioGRID) [PMID 26344197]; SRPK2 (BioGRID) [PMID 26167880]; SRRM1 (BioGRID) [PMID 26344197]; SRSF1 (HPRD) [PMID 15848144]; SSRP1 (BioGRID) [PMID 26344197]; STK17A (BioGRID) [PMID 36736316]; STK17B (BioGRID) [PMID 36736316]; SUB1 (BioGRID) [PMID 26344197]; SUPT5H (IntAct/BioGRID) [PMID 26496610]; SUZ12 (BioGRID) [PMID 24457600]; SYK (IntAct/BioGRID) [PMID 32707033]; SYT2 (BioGRID) [PMID 33961781]; TAF6 (BioGRID) [PMID 35831314]; TCF20 (BioGRID) [PMID 35831314]; TCOF1 (BioGRID/HPRD) [PMID 15848144, 26399832, 29999490, 35831314]; TES (BioGRID) [PMID 28378594]; TIPARP (BioGRID) [PMID 35439318].
NOLC1 interacts with TMED10 (BioGRID) [PMID 35271311]; TMF1 (IntAct) [PMID 24502978]; TMPO (IntAct/BioGRID) [PMID 26496610]; TOMM70 (IntAct) [PMID 36217030]; TOP1 (HPRD) [PMID 15848144]; TOP2A (HPRD) [PMID 15848144]; TRIB3 (IntAct/BioGRID) [PMID 32707033]; TRIM24 (BioGRID) [PMID 31753913]; TRIM31 (BioGRID) [PMID 34650049]; TRIM67 (BioGRID) [PMID 36215168]; UBE2O (BioGRID) [PMID 36273042]; UBR5 (BioGRID) [PMID 35831314]; USP4 (HPRD) [PMID 11571651]; UTP14A (BioGRID) [PMID 22939629]; UTP4 (BioGRID) [PMID 34079125]; VIRMA (BioGRID) [PMID 29507755]; VPS26A (IntAct/BioGRID) [PMID 26496610]; WDR36 (BioGRID) [PMID 26344197]; WWOX (BioGRID) [PMID 24550385]; XPO1 (BioGRID) [PMID 26673895]; YIPF4 (BioGRID) [PMID 35831314]; YWHAE (IntAct/BioGRID) [PMID 19608861, 31980649]; YWHAG (IntAct/BioGRID/HPRD) [PMID 15324660, 17353931, 28514442, 33961781, 36931259]; YWHAH (IntAct/BioGRID) [PMID 36931259]; YWHAQ (BioGRID) [PMID 15161933].
NOLC1 interacts with YWHAZ (IntAct/BioGRID) [PMID 15161933, 17353931]; ZBTB2 (BioGRID) [PMID 33301849]; ZC3H18 (BioGRID) [PMID 29298432]; ZNF330 (BioGRID) [PMID 34079125]; ZRANB1 (BioGRID) [PMID 35944360].
NOLC1 is in a complex with ACTA2 (CORUM) [PMID 12777385]; ACTG2 (CORUM) [PMID 12777385]; BRIX1 (CORUM) [PMID 12777385]; DDX21 (CORUM) [PMID 12777385]; DHX9 (CORUM) [PMID 12777385]; EBNA1BP2 (CORUM) [PMID 12777385]; EEF1A1 (CORUM) [PMID 12777385]; EEF2 (CORUM) [PMID 12777385]; FBL (CORUM) [PMID 12777385]; GNL3 (CORUM) [PMID 12777385]; H1-10 (CORUM) [PMID 12777385]; H1-3 (CORUM) [PMID 12777385]; H2BC14 (CORUM) [PMID 12777385]; HNRNPA1 (CORUM) [PMID 12777385]; HNRNPM (CORUM) [PMID 12777385]; HNRNPU (CORUM) [PMID 12777385]; IGF2BP1 (CORUM) [PMID 12777385]; ILF2 (CORUM) [PMID 12777385]; ILF3 (CORUM) [PMID 12777385]; LUC7L2 (CORUM) [PMID 12777385]; LYAR (CORUM) [PMID 12777385]; MYBBP1A (CORUM) [PMID 12777385]; NAP1L1 (CORUM) [PMID 12777385]; NCL (CORUM) [PMID 12777385]; NOP56 (CORUM) [PMID 12777385].
NOLC1 is in a complex with NOP58 (CORUM) [PMID 12777385]; NPM1 (CORUM) [PMID 12777385]; PWP1 (CORUM) [PMID 12777385]; RBM28 (CORUM) [PMID 12777385]; RPL10 (CORUM) [PMID 12777385]; RPL10A (CORUM) [PMID 12777385]; RPL11 (CORUM) [PMID 12777385]; RPL12 (CORUM) [PMID 12777385]; RPL13 (CORUM) [PMID 12777385]; RPL13A (CORUM) [PMID 12777385]; RPL14 (CORUM) [PMID 12777385]; RPL15 (CORUM) [PMID 12777385]; RPL17 (CORUM) [PMID 12777385]; RPL18 (CORUM) [PMID 12777385]; RPL18A (CORUM) [PMID 12777385]; RPL19 (CORUM) [PMID 12777385]; RPL21 (CORUM) [PMID 12777385]; RPL22 (CORUM) [PMID 12777385]; RPL23 (CORUM) [PMID 12777385]; RPL23A (CORUM) [PMID 12777385]; RPL24 (CORUM) [PMID 12777385]; RPL26 (CORUM) [PMID 12777385]; RPL27 (CORUM) [PMID 12777385]; RPL27A (CORUM) [PMID 12777385]; RPL28 (CORUM) [PMID 12777385].
NOLC1 is in a complex with RPL29 (CORUM) [PMID 12777385]; RPL3 (CORUM) [PMID 12777385]; RPL30 (CORUM) [PMID 12777385]; RPL31 (CORUM) [PMID 12777385]; RPL32 (CORUM) [PMID 12777385]; RPL35 (CORUM) [PMID 12777385]; RPL35A (CORUM) [PMID 12777385]; RPL36 (CORUM) [PMID 12777385]; RPL36A (CORUM) [PMID 12777385]; RPL37A (CORUM) [PMID 12777385]; RPL39 (CORUM) [PMID 12777385]; RPL4 (CORUM) [PMID 12777385]; RPL5 (CORUM) [PMID 12777385]; RPL6 (CORUM) [PMID 12777385]; RPL7 (CORUM) [PMID 12777385]; RPL7A (CORUM) [PMID 12777385]; RPL8 (CORUM) [PMID 12777385]; RPL9 (CORUM) [PMID 12777385]; RPL9P7 (CORUM) [PMID 12777385]; RPL9P8 (CORUM) [PMID 12777385]; RPLP0 (CORUM) [PMID 12777385]; RPLP1 (CORUM) [PMID 12777385]; RPLP2 (CORUM) [PMID 12777385]; RPS11 (CORUM) [PMID 12777385]; RPS12 (CORUM) [PMID 12777385].
NOLC1 is in a complex with RPS13 (CORUM) [PMID 12777385]; RPS14 (CORUM) [PMID 12777385]; RPS15 (CORUM) [PMID 12777385]; RPS15A (CORUM) [PMID 12777385]; RPS16 (CORUM) [PMID 12777385]; RPS17 (CORUM) [PMID 12777385]; RPS18 (CORUM) [PMID 12777385]; RPS2 (CORUM) [PMID 12777385]; RPS23 (CORUM) [PMID 12777385]; RPS24 (CORUM) [PMID 12777385]; RPS29 (CORUM) [PMID 12777385]; RPS3A (CORUM) [PMID 12777385]; RPS6 (CORUM) [PMID 12777385]; RPS7 (CORUM) [PMID 12777385]; RPS8 (CORUM) [PMID 12777385]; RPS9 (CORUM) [PMID 12777385]; RSL1D1 (CORUM) [PMID 12777385]; SCYL2 (CORUM) [PMID 12777385]; SLC25A5 (CORUM) [PMID 12777385]; SNU13 (CORUM) [PMID 12777385]; SRP14 (CORUM) [PMID 12777385]; SRPK1 (CORUM) [PMID 12777385]; TCOF1 (CORUM) [PMID 12777385]; TOP1 (CORUM) [PMID 12777385]; TUBA1A (CORUM) [PMID 12777385].
NOLC1 is in a complex with TUBB1 (CORUM) [PMID 12777385]; TUFM (CORUM) [PMID 12777385]; U2AF1 (CORUM) [PMID 12777385]; U2AF2 (CORUM) [PMID 12777385]; YBX1 (CORUM) [PMID 12777385].